Organism: Mus musculus
Source: miEAA, GO Annotations indirect mature

microRNAs (17):
- mmu-miR-1197-3p
- mmu-miR-665-3p
- mmu-miR-5101
- mmu-miR-29a-3p
- mmu-miR-883a-5p
- mmu-miR-673-3p
- mmu-miR-301b-3p
- mmu-miR-22-3p
- mmu-miR-509-5p
- mmu-miR-9-5p
- mmu-miR-124-3p
- mmu-miR-19b-3p
- mmu-miR-3077-3p
- mmu-miR-129-5p
- mmu-miR-340-5p
- mmu-miR-666-3p
- mmu-miR-667-3p

microRNA set: Arp2/3 protein complex (GO:0005885)
